Organism: Homo sapiens
Source: Harmonizome dataset NURSA Protein-Protein Interactions
Set type: interacting protein
Association: protein-protein associations by co-occurrence of proteins in complexes recovered using IP-MS
Measurement: protein complex by immuno-precipitation followed by mass spectrometry

Genes (4):
- TENT2 (terminal nucleotidyltransferase 2)
- ANP32CP (acidic nuclear phosphoprotein 32 family member C, pseudogene)
- CCDC157 (coiled-coil domain containing 157)
- DNAH5 (dynein axonemal heavy chain 5)

Gene set: CCDC88C
coiled-coil domain containing 88C. This gene encodes a ubiquitously expressed coiled-coil domain-containing protein that interacts with the dishevelled protein and is a negative regulator of the Wnt signalling pathway. The protein encoded by this gene has a PDZ-domain binding motif in its C-terminus with which it interacts with the dishevelled protein. Dishevelled is a scaffold protein involved in the regulation of the Wnt signaling pathway. The Wnt signaling pathway plays an important role in embryonic development, tissue maintenance, and cancer progression. Mutations in this gene cause autosomal recessive, primary non-syndromic congenital hydrocephalus; a condition characterized by excessive accumulation of cerebrospinal fluid in the ventricles of the brain. [provided by RefSeq, Jan 2013] (NCBI Entrez Gene Database, 440193)
Link: http://www.ncbi.nlm.nih.gov/gene/440193
